Organism: Homo sapiens
Source: Harmonizome dataset DisGeNET Gene-Disease Associations
Set type: disease
Association: gene-disease associations curated from genetic association studies
Measurement: genetic association by data aggregation from genome-wide association and other genetic association studies

Genes (196):
TP53, TYR, KCTD7, SYNE1, HSPB2, EZH2, SRD5A2, NPPA, CLPTM1L, PAX9, TP63, ABCG2, PTH, XRCC3, IFNA17, NPIPA5, RASSF10, MED25, NSDHL, SUMO3, TOP1, KHDC3L, IL10, HSDL1, IL18,
MTAP, PTEN, PLA2G6, CDC42, MGP, KRT20, HTRA1, PCNA, SUB1, KLHL1, AHSG, ABCB6, CASP3, TOP2A, SPP1, PRSS21, SASS6, HCCS, POMC, ASXL1, PPARG, CYP21A2, CDKN2B, RHCE, GLI1,
NID1, DNM1, KITLG, RREB1, NPIPB11, ARNT, BCAR1, NPIPA2, BAX, GGCX, IL23A, DSG2, ABCC6, IFNA1, EMD, KIT, TRIM37, POT1, GALK1, GADD45A, MS4A1, IL6, RAG2, VWF, NGFR,
ARL6IP6, OCA2, ETS1, MLANA, IL1B, IFNA2, SKP2, ABCC1, LRP2, NQO1, MORC2, FGFR2, ATP5F1D, PAX3, TPSG1, GNA11, XYLT2, GJB2, PCSK9, CCND1, BCL2, PTCH1, CTNNB1, BAD, TNF,
ERBB2, NRAS, CARD8, KRT15, DMBT1, TERF2IP, JMJD6, CSE1L, CUX1, PAX4, PECAM1, PTPN11, ASXL2, HRAS, KRT10, HSPB3, CITED1, NGF, MGMT, PKD1, PLXNA2, GNAQ, NOS2, MYH3, ALCAM,
CDK6, PRKAR1A, SOS1, MC1R, CCL4, TNFAIP6, NPIPA1, MITF, NLRP7, ELN, COIL, ABCA12, CDKN1A, PIK3CA, BAP1, TERT, CFH, CDKN2A, FGFR3, NDRG1, HMGB1, CYP26C1, AMN, ELAVL2, FGF2,
DDIT3, H1-4, PRAME, HSPB1, MMP9, ACD, S100A12, IL7R, CLOCK, MRPL28, HDAC8, RTL1, MYH11, MMP2, MCF2L, PARP1, CTNND1, OPRL1, LOX, EDN1, ALK, PLCB4, IFNA13, CDK4, SYCE1L,
ICAM1, MYC, NT5E, VEGFA, XYLT1, ABCC2, ENPP1, TLR4, CHRNG, CYSLTR2, IRF4, KRAS, NPIPB3, RAF1, ERVW-1, AKT1, MMP12, MAFF, NXT1, NEK9, BRAF

Gene list: Nevus
Link: https://www.disgenet.org/browser/0/1/0/C1142274
